Organism: Homo sapiens
Source: Harmonizome dataset GeneSigDB Published Gene Signatures
Set type: PubMedID
Association: gene-PubMedID associations by PubMedID of publication reporting gene signature
Measurement: association by data aggregation

Genes (27):
CACHD1 CCNB1 CCNC CRABP1 CYP26A1 DTL ELOVL6 FABP5 GNL3 HDAC2 HSPA4 IFITM1 JADE1 KPNA2 LEFTY1 MGST1 NANOG NASP PSMA3 PTTG1 RPL17 SACK1D SEMA6A SFRP2 SLC16A1
TNNT1 ZNF257

Gene set: 15070671-Table4
Study: PMID:15070671
Link: http://genesigdb.org/genesigdb/signaturedetail.jsp?signatureId=15070671-Table4
